TLX1 (T cell leukemia homeobox 1)
Homo sapiens, ChEA3, Enrichr query co-occurrence library

Content: the 300 genes that most often appear with the factor in gene lists submitted for enrichment analysis

Co-occurring genes (293):
SLC6A2, PAX2, PITX1, TINAGL1, LHX2, PITX2, AURKB, PAX9, NR5A1, EN1, SIX1, ONECUT2, BARX1, LHX5, WT1, TFAP2A, PAX7, CACNA1A, PAX3, FOXA1, LHX1, OSER1, SIM2, GBX2, HOXD11,
GATA2, EBF1, POU4F1, GATA4, MNX1, MSX2, EN2, PRDM16, GATA3, LEF1, TLX3, TFAP2B, PAX5, OTX1, ISL1, TBX1, BCL11A, LPAR1, HAND2, SIX2, PTP4A3, FOXC2, COL2A1, IRX4, IRX1,
HOXD10, BCL11B, HOXC13, NR2F2, ONECUT1, LBX1, SHOX2, SOX9, FOXC1, MAFB, LOXL2, BARX2, PAX6, HAND1, MSX1, DLX5, IRX3, FEV, ZIC1, HOXD9, DMRTA2, CYP26B1, ESR1, EFNA2, MECOM,
TBX4, EMX2, KAZALD1, LMX1B, MAF, EBF3, OLIG2, HOXA13, FOXD1, DLX1, ALX4, PLPPR3, LHX3, INSM1, DLK1, HOXB3, NR2F1, DLEC1, LHX9, TBX15, VSIG2, PDHX, FOXB1, FOXF2, PAX1,
CDX2, ZBTB16, HOXA2, HOXD13, GSX1, RFX4, HIC1, ZIC2, PROX1, KLF4, DLX6, ANK1, POU4F2, MYCN, PDGFRA, FOXA2, TBX2, HOXC10, SOX2, CDKN2A, TBX3, HOXC4, NEUROG2, NFIB, HOXA9,
C1QTNF1, FOXG1, HOXB9, HOXB2, EGR3, ASCL1, LMO2, PHOX2B, UNCX, EVX1, HMGA2, MEIS1, SOX17, IRX2, TFAP2C, MRTFA, LGALS12, OTX2, LGALSL, NR4A2, TAL1, LHFPL3, LMO1, FOXQ1, ADRA2A,
GFI1, FGFR2, HOXC8, FOXF1, TWIST2, HLX, POU3F2, BHLHE40, HOXB13, SOX11, OTP, MYC, ALX1, GSC, SIX3, CXCL10, HOXA10, OSR2, EGR1, CREB3L1, PRDM13, ETV4, CBLN1, FLI1, CYP26A1,
BMP7, EBF2, COMP, TWIST1, FOS, DLX2, ADRA2C, NR2E1, ADGRB1, HOXC6, GATA6, NPPC, HOXB6, SALL3, ATF3, PTF1A, HOOK2, NEUROD2, PRRX1, DKK2, HMX1, MYB, NRN1, FEZF2, POU4F3,
PRDM6, CDK5R2, IRX5, TBX18, MEIS2, FOXE1, FOXD3, NPTX2, FOXL2, SOX14, RUNX3, CEBPA, MYOD1, EGR2, ZIC5, NGFR, IRF4, BDNF, RUNX1T1, BARHL2, DMRT2, ECEL1, CPA4, JUN, NFIX,
DLX4, NCOA3, HOXD8, CDH11, FGFR1, ISL2, BARHL1, PXDN, PPARG, NPRL3, NR5A2, HOXA11, NTN1, DLX3, NEUROG1, HOXC11, GAD1, EMX1, SOX1, WNT3, EDNRB, TBX5, GRID1, HOXC9, CACNA1E,
DLGAP2, VAX1, HHAT, CHD6, GRIK3, WNT5A, SMOC2, ZEB2, LIN28A, HOXA1, HEY2, GDNF, DMRT3, NR4A3, FOXD2, NEFH, NOG, BMP2, LMX1A, WNT6, SHH, HOXA5, TSHZ3, PRDM1, SIX6,
BMP4, SP5, FLT1, GSX2, SFRP1, HOXB8, HOXB5, FADS1, FGF8, LHX4, NEUROD1, SALL1, IGFBP3, ID4, TAFA5, EYA2, ELAVL2, POU3F1
